Organism: Homo sapiens
Source: miEAA, miRWalk GO mature

microRNAs (2):
- hsa-miR-26b-5p
- hsa-miR-335-5p

microRNA set: GO0047555 3 5 cyclic gmp phosphodiesterase activity
